actin filament branching
Nakaseomyces glabratus CBS 138, Gene Ontology annotations

The formation of daughter actin filament branches at an angle on the sides of preexisting mother filaments.

Identifier: GO:0090135
Parent terms: is a actin filament organization
Aspect: biological process
Evidence codes: IEA electronic annotation

Genes annotated directly (1):
- CAGL0G09735g: acts upstream of or within, IEA
